Set: PMC4521181-oncsis201520x8.pdf-149-RREB1 RREB1
Species: Homo sapiens
Database: Enrichr library Rummagene transcription factors
Study: PMC4521181
Set type: gene sets mined from supplementary tables of open-access papers
Resource: https://rummagene.com/

Genes (76):
ACRBP, COL5A3, PRR5L, MZB1, CSH2, BLTP3A, MYBPH, ACSL3, CAMLG, ENTREP1, ARFGEF3, MACIR, AACS, CSHL1, AGBL3, PTPMT1, RCSD1, PPP1R16A, MLPH, NABP1, TMCO1, LVRN, ITIH5, GH1, MEIS1,
ZFYVE21, CYP7B1, RHO, COPS3, NMRAL1, TXNDC16, HES2, CYP19A1, IL21R, PCDH19, SKIDA1, STAMBP, CERS3, POC1A, IL12RB1, CACNG6, MRPL17, CSH1, UPP1, KIF27, LRRC75B, FURIN, RSRP1, TSPAN15, NMNAT2,
ZXDB, ING2, VAT1, QDPR, ZNF18, RAB11FIP3, WAS, LHFPL4, LAMA5, TREM1, MCAT, ZXDA, TMEM11, GOT1L1, IFT80, TAAR2, TRIM41, NR3C2, SHISA9, ASNSD1, GH2, FSCN2, PLA2G2D, S100A13, HTR6,
P2RY6
